Organism: Rattus norvegicus
Source: Gene Ontology annotations
Aspect: biological process
Evidence codes: IBA biological aspect of ancestor; IEA electronic annotation; ISO sequence orthology; ISS sequence or structural similarity

Genes annotated directly (3):
- Hand1 (heart and neural crest derivatives expressed 1): acts upstream of or within, ISO | involved in, IEA; ISO
- Mybpc3 (myosin binding protein C3): involved in, IBA; ISO
- Tnnt2 (troponin T2, cardiac type): acts upstream of or within, ISO | involved in, ISS; ISO

Genes annotated directly: involved in, ISO (9):
- Fkbp1a (FKBP prolyl isomerase 1A)
- Myh6 (myosin heavy chain 6)
- Myh7 (myosin heavy chain 7)
- Myl2 (myosin light chain 2)
- Pkp2 (plakophilin 2)
- Smad7 (SMAD family member 7)
- Tgfbr3 (transforming growth factor beta receptor 3)
- Tnnc1 (troponin C1, slow skeletal and cardiac type)
- Tpm1 (tropomyosin 1)

Genes annotated directly: involved in, IEA; ISO (6):
Bmp10, Isl1, Myl3, Prox1, Tgfb1, Tnni3

Genes annotated directly: acts upstream of or within, ISO (8):
Col11a1, Fgfr2, Foxc1, Foxc2, Ly6e, Ptcd2, Rxra, Tnni1

Further genes annotated to more specific terms (27):
- Nog (noggin)
- Dll4 (delta like canonical Notch ligand 4)
- Naglu (N-acetyl-alpha-glucosaminidase)
- Ccm2l (CCM2 like scaffold protein)
- Nrg1 (neuregulin 1)
- Ryr2 (ryanodine receptor 2)
- Foxh1 (forkhead box H1)
- Rbpj (recombination signal binding protein for immunoglobulin kappa J region)
- Eng (endoglin)
- Med1 (mediator complex subunit 1)
- Zfpm2 (zinc finger protein, multitype 2)
- Notch1 (notch receptor 1)
- Pou4f1 (POU class 4 homeobox 1)
- Heg1 (heart development protein with EGF-like domains 1)
- Nkx2-5 (NK2 homeobox 5)
- Bmpr1a (bone morphogenetic protein receptor type 1A)
- Ube4b (ubiquitination factor E4B)
- Ednra (endothelin receptor type A)
- Bcl2l13 (Bcl2-like 13)
- Tgfbr1 (transforming growth factor, beta receptor 1)
- Hey2 (hes-related family bHLH transcription factor with YRPW motif 2)
- Hey1 (hes-related family bHLH transcription factor with YRPW motif 1)
- Lrp2 (LDL receptor related protein 2)
- Smad4 (SMAD family member 4)
- Chd7 (chromodomain helicase DNA binding protein 7)
- Dsp (desmoplakin)
- Tgfb2 (transforming growth factor, beta 2)

GO term: ventricular cardiac muscle tissue morphogenesis
The process in which the anatomical structures of cardiac ventricle muscle is generated and organized.
Identifier: GO:0055010
Synonyms: cardiac ventricle muscle morphogenesis; ventricular heart muscle morphogenesis
Parent terms: is a cardiac muscle tissue morphogenesis; part of cardiac ventricle morphogenesis; part of ventricular cardiac muscle tissue development
Child terms with annotated genes: left ventricular cardiac muscle tissue morphogenesis (5); right ventricular cardiac muscle tissue morphogenesis (3); ventricular trabecula myocardium morphogenesis (17); ventricular compact myocardium morphogenesis (8)
